Organism: Homo sapiens
Source: ChEA3 tissue library, osteoblast
Content: genes co-expressed with the factor in samples of this tissue

Co-expressed genes (300):
DSCR4, TEX101, OR5BD1P, RP11-380D15.2, PRAMEF33, IGKV1D-17, MTND2P12, OR4F17, RP3-499B10.3, GCNT1P5, POU2F3, TRPM6, OTOP2, DNAJC19, RP11-229P13.2, OR7E156P, C5orf63, ACYP1, SV2C, HMGB1P17, DOCK8-AS1, RP11-44M6.3, LRAT, RBIS, NDUFB3,
TAAR4P, KLK2, KGD4, RP11-641C17.4, RP11-570L14.1, PIN4, RAB13, PRR34, COX6C, CDC26, ZNF3, RP11-398J16.1, OR1I1, KIAA1210, ENY2, SLIRP, B3GALT1, TPRKB, SLC2A4, IGLV2-23, PET100, ECEL1P1, ATP5MK, OARD1, RIDA,
SEM1, TSLIG1, AAMDC, WNT10A, COX17, MCMDC2, TZMP1, RP11-820K3.3, PRR23C, HES2, C19orf81, SPATA31D4, RP11-613M5.2, AC090498.1, AC092933.4, LMOD3, DEMA1, PTRHD1, ATP5MJ, NDUFAF8, MRPS18C, NANOGP1, VCF2, UQCRB, OR1D3P,
SF3B6, OR2T35, UQCC5, NCR1, RP11-583F24.3, COA6, OR1E3, RP11-693I21.1, RPL19P18, USP17L6P, UGT2B27P, IFTAP, YBEY, MRPL13, RP3-344J20.3, SSX2, RPL31, PFDN6, BOLA3, DBIL5P, TUBB8P4, RPL7P61, SNRPE, GCHFR, PDCD5,
LGALS4, CENPW, DYNLT2B, AP001052.1, SERPINA2, PRAP1, SREK1IP1, KRT8P7, SELENOH, HSPE1, HBA1, ITGA2B, RP9, ARMCX7P, RP11-690D19.1, ZCCHC9, TARM1, CTD-2290P7.1, SIGLEC22P, POLR2K, PKP4P1, BTBD17, ATP5PF, C16orf95, HHATL,
KRT26, HNRNPA1P3, RWDD1, SLC22A10, SS18L2, TCERG1L, RP11-38O14.5, MAGOH, RAB44, TRIM7, NDUFS5, CETN3, FCAMR, RP11-54C4.2, ITIH1, CMC1, C1orf167, TEX47, KRTAP10-2, AMMECR1LP1, MAGOHB, CFAP68, NDUFB1, LCN15, NDUFA1,
NDUFC1, RP13-726E6.2, RP11-66N5.2, CTRC, RPL26, CICP11, IL23R, MRPS22, H3C8, BOLA2B, NDUFS4, ETF1P3, LSM5, MND1, MLIP, RPL36AL, C9orf152, ADGRE1, MRPL36, OR5M13P, GSG1L2, PRSS29P, RPL23AP36, SELENOK, PTS,
RPL37, SPIB, GKAP1, DBI, RPS17, MIX23, RP11-759A9.2, GAPDHP51, BCAS2, UQCR11, PCNPP2, AC093826.1, OLA1P2, METTL5, BPIFA2, CHCHD1, RP11-169D4.3, SNX18P23, NSA2, CH17-124M20.1, MRPS17, ATP5F1E, FOXA2, TCEAL5, SVIP,
OR7E145P, CDKN3, MRPL33, APIP, GNGT2, ETNPPL, HNRNPA3P16, CTD-2396E7.7, LL22NC03-88E1.17, COMMD6, GCSHP5, SYF2, RPL41, MED30, GSTA9P, LCE1E, INSM2, TRIM60, RPS24, ZRSR2, GGT2P, IGLV6-57, DEFB105A, OR7A15P, RAB28P1,
NDUFB6, KNG1, RPA2P2, EEF1E1, CEACAM8, BLOC1S1, FAM24A, CFAP144P1, CETN1, RHOH, ADAM2, KRABD1, VIL1, LHX3, MYT1, NPM1P30, RP11-521C20.1, SMIM8, UBE2WP1, CRYBA1, BCL9P1, SYCE1L, PECAM1, SMIM10L1, IMMP1L,
ARIH2OS, LINC02694, EPS8L3, AC010412.1, AC022405.1, RPL22L1, TMPRSS11E, RP11-434D2.9, RP11-247I13.6, L3MBTL4, CTD-2026D20.3, CHCHD5, SLC22A6, ZCRB1, BBIP1, RP11-580P21.1, GU182352.1, ATP5IF1, ZNF648, RNF19BPY, MRPL57, RP11-496B10.1, GTF2H5, AC004022.8, CYP4F44P,
AC009541.1, RP11-107P7.6, MTCO3P20, RP11-515C16.1, UGT2B28, TRAJ16, PDLIM1P1, FAM30B, APOC3, ZNF965P, OR6C64P, RP1-101K10.4, RP11-134L4.2, RP11-427E4.1, OR4A5, NDUFA6, GOLGA5P1, RP11-404F10.5, RP11-630H24.3, SOX14, RP5-1128N12.2, OAZ3, RP11-158I3.1, REM2, TRBV7-7

Transcription factor: PROP1 (PROP paired-like homeobox 1)
